Relations of Homo sapiens GCHFR in curated interaction databases, through Pathway Commons

GCHFR interacts with CAMKK2 (IntAct/BioGRID) [PMID 28514442, 33961781]; CBFB (IntAct/BioGRID) [PMID 28514442, 33961781]; CCL4 (BioGRID) [PMID 33961781]; DOCK11 (IntAct/BioGRID) [PMID 28514442, 33961781]; EIF4G1 (IntAct/BioGRID) [PMID 28514442, 33961781]; FXYD1 (IntAct/BioGRID) [PMID 28514442, 33961781]; GCH1 (IntAct/BioGRID/HPRD) [PMID 8702680, 16696853]; HBS1L (IntAct/BioGRID) [PMID 28514442, 33961781]; HNF4A (BIND) [PMID 14988562]; IRF2BP2 (IntAct/BioGRID) [PMID 28514442, 33961781]; MOV10 (BioGRID) [PMID 22658674]; MYC (BioGRID) [PMID 20848231]; NEBL (IntAct/BioGRID) [PMID 28514442, 33961781]; OBSL1 (IntAct/BioGRID) [PMID 28514442, 33961781]; PUSL1 (IntAct/BioGRID) [PMID 28514442, 33961781]; QRICH1 (BioGRID) [PMID 33961781]; RIGI (BioGRID) [PMID 32513696]; SHARPIN (BioGRID) [PMID 33961781]; SPINK2 (IntAct/BioGRID) [PMID 28514442, 33961781].